Organism: Homo sapiens
Source: miEAA, GO Annotations indirect mature

microRNAs (3):
- hsa-miR-223-3p
- hsa-miR-26b-5p
- hsa-miR-30a-5p

microRNA set: CD4-positive, alpha-beta T cell lineage commitment (GO:0043373)
